Organism: Danio rerio
Source: Gene Ontology annotations
Aspect: molecular function
Evidence codes: IBA biological aspect of ancestor; IEA electronic annotation; ISS sequence or structural similarity

Genes annotated directly (3):
- cnep1r1: enables, ISS
- ensaa (endosulfine alpha a): enables, ISS
- ppp2r2d: enables, IEA; ISS; IBA

Genes annotated directly: enables, IEA; IBA (4):
- ppp2r2aa
- ppp2r2ab
- ppp4r2a
- ppp4r2b

Genes annotated directly: enables, IBA (9):
cntrl, ppp1r11, ppp2r1ba, ppp2r3a, ppp2r3b, ppp4r4, ppp6r2b, ppp6r3, wbp11

Genes annotated directly: enables, IEA (9):
ppp2r2cb, ppp1r14ba, ppp2r5ca, ppp2r5a, ppp2r2bb, ppp1r14bb, ppp1r3b, ppp2r5b, ppp4r3a

Further genes annotated to more specific terms (21):
phactr3b, phactr2, ppp1r1b, ppp1r12a, ppp1r26, phactr1, zmp:0000001167, pabir2, ppp1r16a, ppp1r8a, ppp1r17, ensab, ambra1b, tiprl, ambra1a, phactr4a, phactr4b, ppp1r1c, rcan2, ppp3r1a, ptpa

GO term: protein phosphatase regulator activity
Binds to and modulates the activity of a protein phosphatase.
Identifier: GO:0019888
Parent terms: is a phosphatase regulator activity
Child terms with annotated genes: protein phosphatase inhibitor activity (12); calcium-dependent protein serine/threonine phosphatase regulator activity (2); myosin phosphatase regulator activity (3); protein phosphatase activator activity (9)
